Organism: Homo sapiens
Source: Harmonizome dataset Reactome Pathways 2024
Set type: pathway
Association: protein-pathway associations from curated pathways
Measurement: association by literature curation

Genes (31):
- ABL1 (ABL proto-oncogene 1, non-receptor tyrosine kinase)
- AR (androgen receptor)
- BGLAP (bone gamma-carboxyglutamate protein)
- CBFB (core-binding factor subunit beta)
- COL1A1 (collagen type I alpha 1 chain)
- GLI2 (GLI family zinc finger 2)
- GLI3 (GLI family zinc finger 3)
- HDAC3 (histone deacetylase 3)
- HDAC4 (histone deacetylase 4)
- HDAC6 (histone deacetylase 6)
- HES1 (hes family bHLH transcription factor 1)
- HEY1 (hes related family bHLH transcription factor with YRPW motif 1)
- HEY2 (hes related family bHLH transcription factor with YRPW motif 2)
- IHH (Indian hedgehog signaling molecule)
- MAF (MAF bZIP transcription factor)
- MAPK1 (mitogen-activated protein kinase 1)
- MAPK3 (mitogen-activated protein kinase 3)
- RB1 (RB transcriptional corepressor 1)
- RBM14 (RNA binding motif protein 14)
- RUNX2 (RUNX family transcription factor 2)
- SATB2 (SATB homeobox 2)
- SMAD1 (SMAD family member 1)
- SMAD4 (SMAD family member 4)
- SMAD6 (SMAD family member 6)
- SP7 (Sp7 transcription factor)
- SRC (SRC proto-oncogene, non-receptor tyrosine kinase)
- UCMA (upper zone of growth plate and cartilage matrix associated)
- WWTR1 (WW domain containing transcription regulator 1)
- YAP1 (Yes1 associated transcriptional regulator)
- YES1 (YES proto-oncogene 1, Src family tyrosine kinase)
- ZNF521 (zinc finger protein 521)

Set: RUNX2 regulates bone development
Link: https://reactome.org/PathwayBrowser/#/R-HSA-8941326
